# Cholinergic receptors

Organism: Homo sapiens
Source: HGNC gene groups

An acetylcholine [cholinergic] receptor (abbreviated AChR) is an integral membrane protein that responds to the binding of acetylcholine, a neurotransmitter.

Cholinergic receptors nicotinic subunits (CHRN) (16):
- CHRNA1 (cholinergic receptor nicotinic alpha 1 subunit)
- CHRNA10 (cholinergic receptor nicotinic alpha 10 subunit)
- CHRNA2 (cholinergic receptor nicotinic alpha 2 subunit)
- CHRNA3 (cholinergic receptor nicotinic alpha 3 subunit)
- CHRNA4 (cholinergic receptor nicotinic alpha 4 subunit)
- CHRNA5 (cholinergic receptor nicotinic alpha 5 subunit)
- CHRNA6 (cholinergic receptor nicotinic alpha 6 subunit)
- CHRNA7 (cholinergic receptor nicotinic alpha 7 subunit)
- CHRNA9 (cholinergic receptor nicotinic alpha 9 subunit)
- CHRNB1 (cholinergic receptor nicotinic beta 1 subunit)
- CHRNB2 (cholinergic receptor nicotinic beta 2 subunit)
- CHRNB3 (cholinergic receptor nicotinic beta 3 subunit)
- CHRNB4 (cholinergic receptor nicotinic beta 4 subunit)
- CHRND (cholinergic receptor nicotinic delta subunit)
- CHRNE (cholinergic receptor nicotinic epsilon subunit)
- CHRNG (cholinergic receptor nicotinic gamma subunit)

Cholinergic receptors muscarinic (CHRM) (5):
- CHRM1 (cholinergic receptor muscarinic 1)
- CHRM4 (cholinergic receptor muscarinic 4)
- CHRM5 (cholinergic receptor muscarinic 5)
- CHRM2 (cholinergic receptor muscarinic 2)
- CHRM3 (cholinergic receptor muscarinic 3)

Identifier: HGNC group 175
Child terms with annotated genes: Cholinergic receptors nicotinic subunits (CHRN) (16); Cholinergic receptors muscarinic (CHRM) (5)
